Compound: BGT-226
Species: Homo sapiens
Database: DGIdb

Targets (9):
- MTOR (mechanistic target of rapamycin kinase): inhibitor; ChEMBL
- PIK3CA (phosphatidylinositol-4,5-bisphosphate 3-kinase catalytic subunit alpha): inhibitor; ChEMBL, GuideToPharmacology
- PIK3CB (phosphatidylinositol-4,5-bisphosphate 3-kinase catalytic subunit beta): inhibitor; ChEMBL, GuideToPharmacology
- PIK3CD (phosphatidylinositol-4,5-bisphosphate 3-kinase catalytic subunit delta): inhibitor; ChEMBL
- PIK3CG (phosphatidylinositol-4,5-bisphosphate 3-kinase catalytic subunit gamma): inhibitor; ChEMBL, GuideToPharmacology
- PIK3R1 (phosphoinositide-3-kinase regulatory subunit 1): inhibitor; ChEMBL
- PIK3R2 (phosphoinositide-3-kinase regulatory subunit 2): inhibitor; ChEMBL
- PIK3R3 (phosphoinositide-3-kinase regulatory subunit 3): inhibitor; ChEMBL
- PIK3R5 (phosphoinositide-3-kinase regulatory subunit 5): inhibitor; ChEMBL
